# nuclear type mitochondrial complex I deficiency 31

Organism: Homo sapiens
Source: Rat Genome Database disease ontology annotations
Evidence codes: IAGP association of genotype and phenotype

A nuclear type mitochondrial complex I deficiency that has material basis in homozygous or compound heterozygous mutation in the TIMMDC1 gene on chromosome 3q13.33.

Genes annotated directly (1):
- TIMMDC1 (translocase of inner mitochondrial membrane domain containing 1): IAGP from ClinVar; IAGP from OMIM; IAGP from ClinVar PMID:25741868; 1 more

Identifier: DOID:0112071
Synonyms: MC1DN31; TIMMDC1-RELATED CONDITION
Parent terms: is a autosomal recessive disease; is a nuclear type mitochondrial complex I deficiency
